Term: aorta
Species: Homo sapiens
Database: TISSUES (Jensen lab), knowledge channel; confidence from 1 to 5
Description: The great arterial trunk that carries blood from the heart to be distributed by branch arteries through the body.
Identifier: BTO:0000135
Parent terms: is a artery
Child terms with annotated genes: aorta endothelium (31); aortic smooth muscle (7)
Aspect: BrendaTissueOBO

Genes annotated directly: confidence 4, UniProtKB-RC (124):
- A2M (alpha-2-macroglobulin)
- AEBP1 (AE binding protein 1)
- AGER (advanced glycosylation end-product specific receptor)
- ANGPT4 (angiopoietin 4)
- ANGPTL4 (angiopoietin like 4)
- ANTXR2 (ANTXR cell adhesion molecule 2)
- APBB2 (amyloid beta precursor protein binding family B member 2)
- ARHGAP17 (Rho GTPase activating protein 17)
- ARNT (aryl hydrocarbon receptor nuclear translocator)
- ATP6AP2 (ATPase H+ transporting accessory protein 2)
- C1GALT1C1 (C1GALT1 specific chaperone 1)
- C1QTNF3 (C1q and TNF related 3)
- CALD1 (caldesmon 1)
- CCL18 (C-C motif chemokine ligand 18)
- CCL23 (C-C motif chemokine ligand 23)
- CCN2 (cellular communication network factor 2)
- CDH13 (cadherin 13)
- CDK5RAP3 (CDK5 regulatory subunit associated protein 3)
- CLCN2 (chloride voltage-gated channel 2)
- CLCN3 (Cl-/H+ antiporter 3)
- CLCN5 (Cl-/H+ antiporter 5)
- CLCN6 (Cl-/H+ antiporter 6)
- CNN1 (calponin 1)
- COG6 (component of oligomeric golgi complex 6)
- COMMD6 (COMM domain containing 6)
- COPB1 (coat protein complex I subunit beta 1)
- CRISPLD1 (cysteine rich secretory protein LCCL domain containing 1)
- CSRP2 (cysteine and glycine rich protein 2)
- CTHRC1 (collagen triple helix repeat containing 1)
- CTNNBL1 (catenin beta like 1)
- CYP4X1 (cytochrome P450 family 4 subfamily X member 1)
- DIMT1 (DIM1 rRNA methyltransferase and ribosome maturation factor)
- DNAJB6 (DnaJ heat shock protein family (Hsp40) member B6)
- DNAJC13 (DnaJ heat shock protein family (Hsp40) member C13)
- DPP8 (dipeptidyl peptidase 8)
- DROSHA (drosha ribonuclease III)
- EGLN1 (egl-9 family hypoxia inducible factor 1)
- EGLN3 (egl-9 family hypoxia inducible factor 3)
- EIF2A (eukaryotic translation initiation factor 2A)
- EIF3K (eukaryotic translation initiation factor 3 subunit K)
- EIF3L (eukaryotic translation initiation factor 3 subunit L)
- ELP5 (elongator acetyltransferase complex subunit 5)
- ENOPH1 (enolase-phosphatase 1)
- FBN2 (fibrillin 2)
- FKBP5 (FKBP prolyl isomerase 5)
- FLNB (filamin B)
- FN1 (fibronectin 1)
- GFM2 (GTP dependent ribosome recycling factor mitochondrial GFM2)
- GLB1L2 (galactosidase beta 1 like 2)
- GLT8D1 (glycosyltransferase 8 domain containing 1)
- GNPDA2 (glucosamine-6-phosphate deaminase 2)
- GRHPR (glyoxylate and hydroxypyruvate reductase)
- GSTM1 (glutathione S-transferase mu 1)
- HM13 (histocompatibility minor 13)
- INPP5F (inositol polyphosphate-5-phosphatase F)
- INTS4 (integrator complex subunit 4)
- ITGA11 (integrin subunit alpha 11)
- ITGAV (integrin subunit alpha V)
- KCNMA1 (potassium calcium-activated channel subfamily M alpha 1)
- KCNMB1 (potassium calcium-activated channel subfamily M regulatory beta subunit 1)
- KCTD10 (potassium channel tetramerization domain containing 10)
- KLHDC1 (kelch domain containing 1)
- LAS1L (LAS1 like ribosome biogenesis factor)
- LIN37 (lin-37 DREAM MuvB core complex component)
- LRP10 (LDL receptor related protein 10)
- LTAP1 (lipid transport auxiliary protein 1)
- MCAM (melanoma cell adhesion molecule)
- MCCC1 (methylcrotonyl-CoA carboxylase subunit 1)
- MCOLN1 (mucolipin TRP cation channel 1)
- MINDY3 (MINDY lysine 48 deubiquitinase 3)
- MORF4L1 (mortality factor 4 like 1)
- MS4A6A (membrane spanning 4-domains A6A)
- MSTO1 (misato mitochondrial distribution and morphology regulator 1)
- MYEF2 (myelin expression factor 2)
- MYL6 (myosin light chain 6)
- NOB1 (NIN1 (RPN12) binding protein 1 homolog)
- NOTCH1 (notch receptor 1)
- NSUN3 (NOP2/Sun RNA methyltransferase 3)
- ORMDL2 (ORMDL sphingolipid biosynthesis regulator 2)
- PDGFD (platelet derived growth factor D)
- PGM2 (phosphoglucomutase 2)
- PGR (progesterone receptor)
- PHLDB2 (pleckstrin homology like domain family B member 2)
- PLCD1 (phospholipase C delta 1)
- PLEKHA8 (pleckstrin homology domain containing A8)
- PLOD2 (procollagen-lysine,2-oxoglutarate 5-dioxygenase 2)
- POGK (pogo transposable element derived with KRAB domain)
- PPP1R14A (protein phosphatase 1 regulatory inhibitor subunit 14A)
- PPP4R3A (protein phosphatase 4 regulatory subunit 3A)
- PROM1 (prominin 1)
- PSMC6 (proteasome 26S subunit, ATPase 6)
- PTGIS (prostaglandin I2 synthase)
- PTPRG (protein tyrosine phosphatase receptor type G)
- RIPK3 (receptor interacting serine/threonine kinase 3)
- RPA1 (replication protein A1)
- RPL5 (ribosomal protein L5)
- SAMD1 (sterile alpha motif domain containing 1)
- SAMD9 (sterile alpha motif domain containing 9)
- SCPEP1 (serine carboxypeptidase 1)
- SEC23IP (SEC23 interacting protein)
- SECISBP2L (SECIS binding protein 2 like)
- SHROOM3 (shroom family member 3)
- SLC40A1 (solute carrier family 40 member 1)
- SMOC2 (SPARC related modular calcium binding 2)
- SPTAN1 (spectrin alpha, non-erythrocytic 1)
- SSBP3-AS1 (SSBP3 antisense RNA 1)
- STOML1 (stomatin like 1)
- TAGLN (transgelin)
- TCEAL3 (transcription elongation factor A like 3)
- TCERG1 (transcription elongation regulator 1)
- TDRKH (tudor and KH domain containing)
- THBS1 (thrombospondin 1)
- TJP2 (tight junction protein 2)
- TRMT1L (tRNA methyltransferase 1L)
- TRPV4 (transient receptor potential cation channel subfamily V member 4)
- TSC2 (TSC complex subunit 2)
- TWF2 (twinfilin actin binding protein 2)
- TWSG1 (twisted gastrulation BMP signaling modulator 1)
- USP16 (ubiquitin specific peptidase 16)
- VCAN (versican)
- VIRMA (vir like m6A methyltransferase associated)
- VKORC1 (vitamin K epoxide reductase complex subunit 1)
- WDR41 (WD repeat domain 41)
- ZC3H15 (zinc finger CCCH-type containing 15)
